# histone catabolic process

Organism: Schizosaccharomyces pombe
Source: Gene Ontology annotations
Aspect: biological process
Evidence codes: EXP inferred from experiment; IBA biological aspect of ancestor

The chemical reactions and pathways resulting in the breakdown of a histone protein by individual cells.

Genes annotated directly (2):
- snt2 (Lid2 complex PHD finger subunit Snt2): involved in, IBA
- SPOM_SPAC1071.09C (putative DNAJC9 family protein): involved in, EXP PMID:39878217

Identifier: GO:0036205
Synonyms: histone protein catabolic process
Parent terms: is a protein catabolic process
